# KDM5C (lysine demethylase 5C) (part 2 of 2)

Organism: Homo sapiens
Source: TFLink, small- and large-scale evidence

Targets, continued:
MTERF2 MTERF3 MTF1 MTF2 MTFP1 MTFR1 MTG2 MTHFD1 MTHFD1L MTHFD2 MTHFR MTHFS MTIF2 MTMR12 MTMR2 MTMR4 MTMR9 MTPAP MTPN MTR MTREX MTRF1L MTRFR MUC1 MUS81
MUTYH MVB12A MVK MX1 MXD1 MXD4 MXI1 MXRA7 MYADM MYBBP1A MYBL1 MYBL2 MYCBP MYCBP2 MYD88 MYEF2 MYG1 MYH10 MYH9 MYL5 MYL6 MYL6B MYLK3 MYO15B MYO18A
MYO19 MYO1C MYO1F MYO7A MYO9B MYPN MYPOP MYRIP MZF1 MZT2B N4BP2 N4BP2L2 NAA10 NAA25 NAA30 NAA50 NAA60 NAA80 NAB2 NABP2 NACC1 NADK NADK2 NAE1 NAF1
NAGA NAGK NAGPA NAMPT NANOS1 NANOS3 NANP NANS NAP1L1 NAP1L5 NAPA NAPEPLD NAPRT NARF NARS2 NAT14 NAV2 NBEAL2 NBL1 NBPF1 NCAM2 NCAPD3 NCAPG NCAPH NCBP2
NCBP2AS2 NCK1 NCKAP5L NCKIPSD NCOA3 NCOA6 NCOA7 NCOR1 NCOR2 NCR1 NCR3LG1 NDC80 NDFIP1 NDRG4 NDUFA12 NDUFA13 NDUFAF1 NDUFAF4 NDUFAF5 NDUFAF6 NDUFAF8 NDUFB2 NDUFB6 NDUFB7 NDUFB8
NDUFB9 NDUFC2 NDUFC2-KCTD14 NDUFS2 NDUFS3 NDUFS8 NDUFV3 NECAB3 NEIL1 NEIL3 NEK11 NEK8 NEK9 NELFA NELFB NELFE NEMF NEMP1 NEMP2 NETO2 NEURL2 NFATC3 NFE2L1 NFE2L2 NFE2L3
NFIA NFIB NFIC NFIL3 NFIX NFKB1 NFKB2 NFKBIA NFKBIB NFU1 NFXL1 NFYB NFYC NGLY1 NGRN NHEJ1 NHLRC2 NHLRC3 NHSL3 NIBAN1 NIBAN3 NICN1 NID1 NIFK NIN
NINJ2 NIPA1 NIPA2 NIPAL4 NIPBL NIPSNAP3B NIT2 NKAIN1 NKRF NKTR NKX3-2 NLGN1 NLGN4X NLRP14 NMB NME1 NME3 NME6 NMNAT2 NMRAL1 NMT1 NNMT NNT NOC3L NOCT
NOD1 NOL10 NOL4L NOL7 NOLC1 NONO NOP10 NOP14 NOP16 NOP2 NOP56 NOP58 NOS1AP NOSIP NOTCH1 NOX5 NPC2 NPEPPS NPHS1 NPL NPM2 NPRL2 NPRL3 NPW NQO1
NR0B1 NR1D1 NR1H2 NR1H3 NR2C2 NR2C2AP NR2F2 NR2F6 NR3C1 NR3C2 NR4A1 NR4A2 NRARP NRBF2 NRDC NREP NRF1 NRG4 NRIP3 NRL NRROS NRSN2 NRXN2 NSD1 NSD2
NSD3 NSMCE1 NSMCE4A NSUN2 NSUN3 NSUN4 NSUN5 NT5C NT5C3B NT5DC1 NT5M NTAN1 NTNG2 NTRK1 NUAK2 NUB1 NUBP1 NUCB1 NUCB2 NUCKS1 NUCLEOLIN NUDC NUDCD2 NUDT15 NUDT16L1
NUDT17 NUDT18 NUDT19 NUDT22 NUDT3 NUDT4 NUDT4B NUDT8 NUDT9 NUF2 NUFIP1 NUFIP2 NUMBL NUP153 NUP205 NUP210 NUP214 NUP35 NUP42 NUP43 NUP50 NUP54 NUP62 NUP85 NUP88
NUP93 NUP98 NUS1 NUTM1 NXF1 NXN NXPE3 NXT1 OAF OARD1 OAS3 OAT OAZ2 OBI1 OBSCN OBSCN-AS1 OBSL1 OCA2 OCEL1 ODAD1 ODC1 ODF2 OGA OGDH OGG1
OGT OLA1 OLFM2 OLFML2B ONECUT1 OPA1 OPA3 OPLAH OPN3 OPRL1 ORAI2 ORC3 ORC4 ORC6 ORMDL1 OSBP OSBPL10 OSBPL1A OSBPL6 OSBPL8 OSCP1 OSER1 OSGEPL1 OSGIN2 OSMR
OSR2 OSTM1 OTOP2 OTUD1 OTUD3 OTUD4 OTULIN OTULINL OTX1 OXA1L OXCT1 OXSM OXSR1 P2RX4 P2RX5 P2RY1 P3H1 P4HA2 P4HA3 P4HB PA2G4 PAAF1 PAAT PABIR1 PACRGL
PACS1 PACSIN1 PACSIN2 PACSIN3 PAFAH1B2 PAFAH1B3 PAFAH2 PAG1 PAICS PAIP1 PAIP2 PAIP2B PAK1 PALB2 PALM2AKAP2 PAM PAN2 PAN3 PANK1 PANK2 PANX1 PAPOLA PAQR3 PAQR8 PAQR9
PARD6A PARK7 PARL PARN PARP1 PARP12 PARP16 PARP3 PARP6 PARP9 PARVB PASK PATL1 PATL2 PAX6 PAX8 PAXBP1 PAXX PBK PBRM1 PBX3 PC PCBP1 PCBP2 PCBP3
PCBP4 PCCA PCCB PCDH1 PCDH10 PCDH7 PCDH9 PCGF2 PCGF6 PCID2 PCK2 PCLAF PCMT1 PCMTD1 PCMTD2 PCNT PCOLCE PCSK4 PCSK7 PCYOX1 PCYOX1L PDCD2L PDCD4 PDCD5 PDCD6IP
PDCL3 PDE12 PDE2A PDE3B PDE4A PDE4D PDE5A PDE7A PDGFA PDHB PDHX PDIA4 PDIA5 PDIK1L PDK1 PDK2 PDLIM1 PDLIM4 PDLIM7 PDP1 PDP2 PDPK1 PDS5A PDSS1 PDSS2
PDXK PDZD2 PDZD8 PDZD9 PEAK1 PEBP1 PECAM1 PECR PEDS1 PEDS1-UBE2V1 PEG10 PER1 PER2 PER3 PEX10 PEX11G PEX14 PEX2 PEX3 PEX6 PFDN6 PFKFB3 PFKFB4 PFKL PFKP
PFN1 PFN2 PFN4 PGAM5 PGAP1 PGAP2 PGAP4 PGBD2 PGBD3 PGBD4 PGCKA1 PGD PGGHG PGGT1B PGK1 PGLS PGM2 PGM2L1 PGP PGRMC2 PHACTR2 PHACTR4 PHAF1 PHB2 PHC2
PHF1 PHF10 PHF13 PHF14 PHF19 PHF20 PHF20L1 PHF21A PHF3 PHF8 PHIP PHLDA2 PHLDB3 PHLPP2 PHOSPHO2 PHPT1 PHRF1 PHTF1 PHYH PHYKPL PI4KA PI4KB PIAS1 PICALM PIERCE1
PIEZO1 PIEZO2 PIF1 PIGB PIGBOS1 PIGF PIGH PIGP PIGV PIGW PIGX PIGZ PIH1D1 PIK3C2B PIK3CD PIK3IP1 PIK3R2 PIK3R3 PIKFYVE PIM1 PIM3 PIMREG PINK1 PIP4K2A PIP4K2B
PIP4K2C PIP5K1A PIR PITHD1 PITPNA PITPNC1 PITPNM1 PITX1 PIWIL4 PJA2 PJVK PKD1 PKD2L2 PKIG PKM PKN1 PKNOX1 PKP2 PKP3 PKP4 PLA2G4C PLA2G4F PLAA PLAG1 PLAT
PLCB2 PLCD3 PLCG1 PLD1 PLD6 PLEC PLEK2 PLEKHA2 PLEKHA5 PLEKHF2 PLEKHG4 PLEKHJ1 PLEKHM3 PLIN1 PLK1 PLK3 PLK5 PLOD3 PLPP2 PLPP3 PLPP7 PLPPR2 PLSCR3 PLSCR4 PLTP
PLXNC1 PMF1 PMM2 PMP22 PMPCA PMS1 PMS2 PNKP PNMA8A PNP PNPLA3 PNPO PNPT1 PODXL2 POFUT3 POFUT4 POGK POGLUT3 POGZ POLA2 POLD1 POLD2 POLD3 POLDIP3 POLE
POLE2 POLE3 POLE4 POLG2 POLH POLI POLK POLM POLR1B POLR1G POLR2H POLR2I POLR2L POLR2M POLR3B POLR3D POLR3F POLR3G POLR3GL POLR3K POLRMT POMGNT1 POMK POMT1 PON2
POP5 POPDC1 POR POT1 POU2F1 POU3F1 POU6F1 PPA1 PPAN PPARA PPARD PPAT PPCS PPEF1 PPFIA1 PPFIA3 PPFIA4 PPFIBP1 PPID PPIE PPIF PPIH PPIL1 PPIL2 PPM1A
PPM1D PPM1F PPM1G PPM1H PPM1J PPM1K PPM1L PPM1M PPM1N PPME1 PPP1CB PPP1CC PPP1R12C PPP1R13L PPP1R14A PPP1R14B PPP1R16A PPP1R2 PPP1R27 PPP1R37 PPP1R3B PPP1R3C PPP1R3D PPP1R3E PPP1R3F
PPP1R3G PPP1R7 PPP1R9B PPP2CA PPP2R1B PPP2R3A PPP2R3C PPP2R5A PPP2R5C PPP3CA PPP3CC PPP3R1 PPP4C PPP4R1 PPP4R2 PPP5C PPP5D1P PPP6R2 PPT1 PRAF2 PRCC PRCP PRDM11 PRDM15 PRDM2
PRDX1 PRDX2 PRDX4 PRDX5 PRDX6 PRELID1 PRELID2 PRELID3A PRELID3B PRICKLE1 PRICKLE3 PRICKLE4 PRIM1 PRIM2 PRKAA1 PRKAA2 PRKAB1 PRKACA PRKAG1 PRKAG2 PRKAR1A PRKAR1B PRKCI PRKCZ PRKDC
PRKRA PRMT2 PRMT7 PRMT9 PRNP PROCA1 PROCR PROKR1 PRORP PROSER1 PROSER3 PRPF38B PRPF4 PRPF40B PRPF6 PRPF8 PRPH PRPS2 PRPSAP1 PRR13 PRR14 PRR16 PRR3 PRR36 PRR7
PRSS16 PRSS21 PRSS36 PRSS45P PRSS50 PRXL2A PRXL2B PRXL2C PSD PSEN2 PSMA1 PSMA5 PSMB8 PSMB9 PSMC2 PSMC3 PSMC3IP PSMD13 PSMD3 PSMD5 PSMD7 PSMD9 PSME4 PSMG2 PSPH
PSTK PTBP3 PTCD1 PTCH1 PTDSS1 PTDSS2 PTEN PTER PTGDS PTGER4 PTGES2 PTGES3 PTH1R PTH2R PTHLH PTK2B PTK7 PTMA PTN PTOV1 PTP4A1 PTP4A2 PTP4A3 PTPA PTPDC1
PTPMT1 PTPN12 PTPN14 PTPN2 PTPN7 PTPRA PTPRF PTPRG PTPRH PTPRJ PTPRS PTRHD1 PTS PTTG1IP PUF60 PUM1 PUM2 PURA PUS1 PUS7L PVALB PWP1 PWWP3A PXMP2 PXYLP1
PYCR1 PYCR2 PYCR3 PYGO1 PYGO2 QKI QNG1 QSER1 QTGAL QTMAN QTRT1 QTRT2 R3HDM2 RAB10 RAB11A RAB11FIP3 RAB11FIP5 RAB14 RAB24 RAB26 RAB27A RAB29 RAB33B RAB35 RAB39A
RAB3A RAB3D RAB3GAP2 RAB40B RAB4A RAB5IF RAB6B RAB7A RAB8A RABEP1 RABGEF1 RABGGTA RABIF RABL6 RAC3 RACK1 RAD21L1 RAD23B RAD50 RAD51 RAD51AP1 RAD51C RAD51D RAD52 RAD54B
RAD54L RAD9A RAD9B RAE1 RALBP1 RALGAPA2 RALGDS RALGPS1 RALY RALYL RAMAC RAN RANBP1 RANBP17 RANBP2 RANBP3 RANBP9 RANGAP1 RANGRF RAP1B RAP2A RAPGEF3 RAPGEFL1 RARA RARS2
RASA1 RASAL2 RASGEF1A RASGRP2 RASGRP3 RASIP1 RASL11B RASSF1 RASSF5 RASSF7 RASSF8 RAVER1 RBBP4 RBBP5 RBBP7 RBBP8 RBFA RBKS RBL1 RBM12 RBM12B RBM14 RBM15 RBM18 RBM24
RBM25 RBM26 RBM28 RBM3 RBM33 RBM39 RBM4 RBM41 RBM43 RBM6 RBM7 RBMXL1 RBP4 RBP5 RBPJ RC3H1 RCAN1 RCBTB1 RCC1L RCC2 RCCD1 RCHY1 RCL1 RCN1 RCN2
RCOR1 RCOR3 RDM1 RECQL RECQL5 REEP2 REEP3 REEP4 RELL2 RELN REPIN1 REPS1 RESF1 RETREG3 REV1 REV3L REX1BD REXO5 RFC1 RFC2 RFC4 RFESD RFFL RFK RFX1
RFX2 RFX3 RFX4 RFX5 RGCC RGL1 RGMB RGS10 RGS12 RGS14 RGS16 RGS19 RGS2 RGS20 RGS5 RGS9BP RHBDD1 RHBDD2 RHBDD3 RHCE RHEB RHEBL1 RHNO1 RHOA RHOBTB1
RHOBTB3 RHOC RHOF RHOG RHPN1 RHPN2 RIC8A RIC8B RICTOR RILP RIMOC1 RIN1 RING1 RIOK2 RIOX2 RIPK1 RITA1 RLF RLIG1 RMC1 RMDN1 RMDN2 RMDN3 RMI2 RMND5B
RMP64 RNASE4 RNASEH1 RNASEH2A RNASEH2C RNF103 RNF113A RNF121 RNF126 RNF128 RNF13 RNF130 RNF138 RNF139 RNF145 RNF149 RNF157 RNF175 RNF181 RNF182 RNF19A RNF19B RNF2 RNF207 RNF213
RNF215 RNF220 RNF227 RNF32 RNF34 RNF4 RNF40 RNF6 RNF7 RNH1 RNLS RNPC3 RNPEP RNPEPL1 ROBO3 ROCK2 ROGDI ROPN1L ROR1 RP1 RPA2 RPAIN RPGRIP1L RPIA RPL10
RPL10A RPL12 RPL13 RPL13A RPL15 RPL22 RPL22L1 RPL26 RPL26L1 RPL27 RPL27A RPL28 RPL30 RPL31 RPL35A RPL36 RPL37 RPL39L RPL4 RPN1 RPP25 RPP38 RPP40 RPRD1B RPRD2
RPS12 RPS13 RPS19BP1 RPS20 RPS21 RPS23 RPS25 RPS26 RPS27 RPS27A RPS29 RPS5 RPS6KA1 RPS6KA4 RPS6KA5 RPS6KB2 RPS6KC1 RPS7 RPS8 RPTOR RPUSD1 RPUSD3 RRAS RRM2B RRP1
RRP1B RRP9 RRS1 RSAD2 RSBN1 RSL24D1 RSPH14 RSPH3 RSRC1 RSRC2 RSU1 RTCA RTEL1 RTF1 RTF2 RTKN RTKN2 RTL10 RTL8B RTL8C RTN4R RTN4RL2 RUBCN RUBCNL RUFY2
RUNX1 RUNX1T1 RUSF1 RUVBL1 RUVBL2 RWDD2B RXRA RXYLT1 RYBP RYK S100A11 S100A2 S100A6 S100PBP SAAL1 SAC3D1 SACK1A SACK1G SAMD10 SAMD11 SAMD13 SANBR SAPCD2 SAR1B SASH1
SATB2 SAXO5 SAYSD1 SBF2 SBNO1 SBNO2 SCAF4 SCAF8 SCAMP1 SCAMP3 SCAMP5 SCAND3 SCAPER SCARB1 SCCPDH SCFD2 SCG5 SCLT1 SCLY SCMH1 SCML2 SCN5A SCNM1 SCNN1B SCP2
SCRG1 SCRN2 SCRT2 SCYL1 SDAD1 SDC1 SDC2 SDC3 SDCBP2 SDF2L1 SDF4 SDHA SDHAF1 SDHAF3 SDHAF4 SDHC SDHD SDK1 SDK2 SDR39U1 SEC11A SEC14L1 SEC22C SEC23IP SEC24A
SEC24B SEC24C SEC24D SEC61A1 SEC61A2 SEC61B SEC61G SEC62 SECISBP2 SECISBP2L SEH1L SELENOI SEMA4A SEMA4C SEMA6C SENP3 SENP6 SEPSECS SEPTIN11 SEPTIN5 SEPTIN7 SEPTIN8 SEPTIN9 SERBP1 SERF2
SERGEF SERINC4 SERINC5 SERPINA5 SERPINB1 SERPINB6 SERPINE1 SERTAD1 SERTAD2 SESN1 SESN3 SESTD1 SET SETD1A SETD4 SETD6 SETD9 SETDB1 SETMAR SETX SF3A2 SFI1 SFMBT1 SFMBT2 SFPQ
SFSWAP SFT2D2 SFXN5 SGCE SGF29 SGK3 SGMS1 SGMS2 SGO1 SGPL1 SGSM2 SGTA SH2B2 SH2D2A SH2D5 SH2D6 SH3BGR SH3BGRL3 SH3BP2 SH3BP4 SH3BP5 SH3BP5L SH3PXD2B SH3TC1 SH3YL1
SHARPIN SHC2 SHC4 SHISA5 SHISA7 SHKBP1 SHLD2 SHLD3 SHOX2 SHQ1 SIAH1 SIAH2 SIDT2 SIGIRR SIGMAR1 SIK2 SIK3 SIKE1 SIRT1 SIRT2 SIRT3 SIVA1 SKA3 SKAP2 SKIDA1
SLAIN1 SLAMF8 SLBP SLC11A2 SLC12A2 SLC12A4 SLC12A9 SLC16A1 SLC16A5 SLC16A6 SLC17A5 SLC17A7 SLC19A1 SLC19A2 SLC19A3 SLC1A4 SLC1A5 SLC20A1 SLC22A23 SLC22A4 SLC22A5 SLC24A1 SLC25A1 SLC25A10 SLC25A12
SLC25A13 SLC25A14 SLC25A15 SLC25A19 SLC25A21 SLC25A24 SLC25A26 SLC25A28 SLC25A29 SLC25A32 SLC25A33 SLC25A36 SLC25A39 SLC25A4 SLC25A46 SLC25A5 SLC25A51 SLC25A6 SLC26A2 SLC27A1 SLC27A3 SLC27A4 SLC27A5 SLC29A1 SLC2A1
SLC2A4 SLC2A6 SLC2A8 SLC2A9 SLC30A2 SLC30A4 SLC30A5 SLC30A6 SLC31A1 SLC33A1 SLC33A2 SLC34A1 SLC35A4 SLC35B3 SLC35C1 SLC35D1 SLC35D4 SLC35E1 SLC35E3 SLC35F2 SLC36A1 SLC36A4 SLC37A3 SLC38A1 SLC38A9
SLC39A1 SLC39A11 SLC39A13 SLC39A14 SLC39A8 SLC3A2 SLC41A2 SLC43A2 SLC43A3 SLC44A1 SLC45A3 SLC46A1 SLC46A3 SLC49A4 SLC4A2 SLC4A8 SLC50A1 SLC5A3 SLC60A2 SLC66A1 SLC67A1 SLC68A1 SLC7A5 SLC7A6 SLC7A6OS
SLC7A8 SLC8A2 SLC8B1 SLC9A2 SLC9A5 SLC9A8 SLC9B1 SLC9B2 SLC9D1 SLCO4A1 SLCO5A1 SLF2 SLFN12L SLFN13 SLK SLX9 SMAD2 SMAD3 SMAD5 SMAGP SMAP1 SMAP2 SMARCA2 SMARCA4 SMARCAD1
SMARCC2 SMARCD3 SMARCE1 SMC2 SMC3 SMC5 SMCHD1 SMCR8 SMDT1 SMG1 SMG5 SMG6 SMG7 SMG8 SMG9 SMIM1 SMIM14 SMIM15 SMIM36 SMIM7 SMKR1 SMPD2 SMPD4 SMS SMUG1
SMYD2 SMYD3 SNAI1 SNAI2 SNAI3 SNAP23 SNAP29 SNAP47 SND1 SNF8 SNN SNRNP200 SNRNP25 SNRNP27 SNRNP35 SNRNP70 SNRPB2 SNRPC SNRPD3 SNRPE SNTA1 SNTB2 SNU13 SNX15 SNX21
SNX24 SNX25 SNX3 SNX30 SNX33 SNX5 SNX8 SNX9 SOAT1 SOCS1 SOCS2 SOCS5 SOD1 SOD2 SOHLH2 SON SORT1 SP1 SP100 SP2 SP4 SP5 SP9 SPAG1 SPAG4
SPAG7 SPART SPATA20 SPATA24 SPATA33 SPATA4 SPATA6L SPCS2 SPEN SPESP1 SPG11 SPG7 SPHK1 SPIDR SPIN1 SPIN2B SPINDOC SPINT2 SPIRE1 SPMIP6 SPMIP8 SPN SPNS1 SPNS3 SPO11
SPOCD1 SPOP SPOPL SPOUT1 SPPL3 SPR SPRED1 SPRED2 SPRTN SPRY1 SPRY4 SPRYD3 SPRYD4 SPRYD7 SPTBN2 SPTBN4 SPTY2D1 SQSTM1 SRA1 SRBD1 SRC SRCAP SRD5A1 SREBF1 SRF
SRFBP1 SRGAP1 SRGAP3 SRI SRP19 SRP68 SRP72 SRPK1 SRPK2 SRRM1 SRRM2 SRRM3 SRRT SRSF1 SRSF10 SRSF5 SRSF7 SRSF9 SS18 SS18L2 SSB SSBP1 SSBP2 SSBP4 SSC4D
SSH3 SSNA1 SSPOP SSR3 SSR4 SSU72 ST3GAL1 ST3GAL2 ST3GAL3 ST3GAL4 ST3GAL5 ST6GALNAC1 ST7L ST8SIA1 STAB1 STAG3 STAMBP STAP2 STAR STARD10 STARD3NL STARD5 STARD7 STARD8 STARD9
STAT1 STAT3 STAT5B STAU2 STC2 STEAP1 STEAP1B STING1 STIP1 STK10 STK25 STK26 STK32C STK35 STK40 STKLD1 STMN1 STMN3 STMP1 STN1 STOM STON2 STOX1 STPG1 STPG2
STRA6 STRAP STRIP2 STRN STRN4 STT3B STUB1 STX10 STX11 STX16 STX16-NPEPL1 STX1A STX2 STX3 STX4 STXBP2 STXBP3 SUCLG1 SUGCT SUGP2 SULT6B1 SUMO2 SUMO3 SUPT16H SUPT5H
SUPV3L1 SURF1 SURF2 SURF4 SURF6 SUV39H2 SUZ12 SVOPL SYBU SYCP2 SYCP2L SYDE2 SYK SYMPK SYNC SYNGR3 SYNGR4 SYP SYPL1 SYS1-DBNDD2 SYT10 SYT3 SYT5 SYTL1 SYTL2
SYTL3 SZRD1 TAB2 TACC1 TACC3 TADA2B TAF10 TAF13 TAF1A TAF2 TAF4B TAF6L TAF7 TAF8 TAFA2 TAFAZZIN TAGLN2 TAL1 TALDO1 TAMALIN TANGO2 TAOK2 TAPBPL TARBP1 TARBP2
TARS1 TARS2 TARS3 TAS1R1 TASOR TASOR2 TATDN1 TATDN2 TBC1D1 TBC1D12 TBC1D13 TBC1D14 TBC1D15 TBC1D16 TBC1D17 TBC1D19 TBC1D2 TBC1D20 TBC1D22B TBC1D23 TBC1D31 TBC1D4 TBC1D5 TBC1D7 TBCA
TBCB TBCD TBL1X TBL1XR1 TBPL1 TBR1 TBX18 TBX20 TBX6 TBXAS1 TCAF1 TCAIM TCEA1 TCF12 TCF15 TCF25 TCF3 TCF4 TCFL5 TCHP TCIRG1 TCP11L1 TCP11L2 TCTA TCTN1
TDG TDP1 TDP2 TDRD3 TDRKH TEAD3 TEAD4 TECR TEDC1 TEDC2 TEF TEKT3 TELO2 TENM3 TENT2 TENT4A TENT4B TENT5B TEPSIN TERF2 TERF2IP TESC TET1 TET3 TEX10
TEX14 TEX19 TEX2 TEX22 TEX264 TEX30 TFAM TFAP2A TFB1M TFEC TFRC TGFBR1 TGFBR3 TGIF1 TGIF2 TGIF2-RAB5IF TGOLN2 THADA THAP12 THAP5 THAP6 THAP7 THBS2 THEM6 THEMIS2
THOC2 THRB THUMPD2 THUMPD3 TIAL1 TICAM1 TICRR TIFA TIGAR TIGD2 TIGD6 TIGD7 TIMELESS TIMM10B TIMM21 TIMM22 TIMM44 TIMM50 TIMM8A TIMM8B TINF2 TIPARP TJP1 TK1 TK2
TKFC TKT TLCD1 TLCD3A TLCD3B TLCD4 TLCD4-RWDD3 TLE1 TLE3 TLE5 TLL1 TLL2 TLR10 TLR4 TM2D1 TM2D3 TM7SF2 TM7SF3 TM9SF1 TMA7 TMBIM6 TMC8 TMCC1 TMCC2 TMCO4
TMED1 TMED2 TMED4 TMEM106B TMEM106C TMEM107 TMEM108 TMEM11 TMEM116 TMEM117 TMEM123 TMEM126A TMEM128 TMEM131 TMEM131L TMEM135 TMEM138 TMEM139 TMEM141 TMEM143 TMEM14A TMEM154 TMEM161A TMEM164 TMEM165
TMEM167B TMEM168 TMEM169 TMEM170B TMEM175 TMEM179B TMEM183A TMEM184A TMEM185B TMEM186 TMEM192 TMEM203 TMEM205 TMEM218 TMEM223 TMEM231 TMEM232 TMEM238 TMEM243 TMEM244 TMEM248 TMEM25 TMEM250 TMEM258 TMEM263
TMEM267 TMEM268 TMEM273 TMEM33 TMEM35B TMEM38A TMEM39B TMEM42 TMEM43 TMEM52 TMEM59L TMEM64 TMEM69 TMEM70 TMEM74B TMEM79 TMEM80 TMEM86A TMEM87A TMEM87B TMEM9 TMEM97 TMEM9B TMSB15A TMSB15B
TNC TNFAIP3 TNFAIP8 TNFRSF10A TNFRSF10B TNFRSF1B TNFRSF21 TNFRSF8 TNIP2 TNK2 TNKS TNKS2 TNNC2 TNNT1 TNPO1 TNPO2 TNRC18 TNRC6B TNXB TOB1 TOB2 TOE1 TOLLIP TOM1L1 TOMM20
TOMM20L TOMM34 TOMM40 TOMM5 TOMM70 TONSL TOP1 TOP1MT TOP2B TOP3A TOP6BL TOR1AIP1 TOR1B TOR3A TOR4A TP53BP1 TP53BP2 TP53INP1 TP73 TPD52L1 TPM3 TPRA1 TPRN TRA2A TRA2B
TRAF2 TRAF3IP2 TRAF4 TRAF5 TRAF7 TRAIP TRAJ7 TRAM1 TRAM2 TRAP1 TRAPPC1 TRAPPC10 TRAPPC12 TRAPPC13 TRAPPC4 TRAPPC8 TRAPPC9 TRBV19 TRBV4-1 TRDMT1 TRERF1 TREX1 TREX2 TRHDE TRIB2
TRIM11 TRIM14 TRIM2 TRIM23 TRIM26 TRIM27 TRIM32 TRIM33 TRIM35 TRIM36 TRIM39 TRIM4 TRIM41 TRIM44 TRIM45 TRIM46 TRIM47 TRIM55 TRIM56 TRIM59 TRIM68 TRIM7 TRIM8 TRIM9 TRIP10
TRIP11 TRIP12 TRIP4 TRIQK TRMO TRMT1 TRMT10C TRMT112 TRMT2A TRMT61A TRMT61B TRNAU1AP TRNP1 TRNT1 TRPC3 TRPC4AP TRPM7 TRPM8 TRPT1 TSACC TSC1 TSC2 TSC22D1 TSEN2 TSEN34
TSEN54 TSGA10 TSKU TSLIG1 TSLIG3A TSLIG3B TSLIG3C TSN TSNARE1 TSNAX TSNAX-DISC1 TSPAN12 TSPAN14 TSPAN19 TSPAN3 TSPAN4 TSPAN5 TSPAN7 TSPO TSR1 TSSK3 TSSK6 TTC12 TTC13 TTC14
TTC16 TTC17 TTC19 TTC21B TTC23L TTC28 TTC3 TTC32 TTC33 TTC39A TTC4 TTC6 TTC7A TTC9C TTF2 TTI1 TTL TTLL13 TTLL9 TTPAL TUBA1A TUBA1B TUBA8 TUBB2A TUBB3
TUBB4B TUBG1 TUBGCP3 TUBGCP4 TUBGCP5 TULP3 TULP4 TUSC1 TUSC2 TUT1 TUT4 TUT7 TWF2 TWNK TWSG1 TXLNA TXN2 TXNDC11 TXNDC15 TXNDC5 TXNDC9 TXNL4A TXNRD1 TXNRD2 TYK2
TYRO3 U2SURP UAP1 UBA5 UBA52 UBAC1 UBALD1 UBAP2 UBAP2L UBB UBC UBE2B UBE2D2 UBE2D3 UBE2D4 UBE2E2 UBE2E3 UBE2G2 UBE2H UBE2J1 UBE2M UBE2N UBE2Q1 UBE2Q2 UBE2S
UBE2V1 UBE2V2 UBE2W UBE2Z UBE3B UBE3C UBE3D UBFD1 UBIAD1 UBL4A UBN1 UBOX5 UBP1 UBQLN1 UBR4 UBTD1 UBTF UBXN10 UBXN2A UBXN4 UBXN8 UCKL1 UCP2 UEVLD UFD1
UFSP1 UGCG UGGT2 UIMC1 ULBP2 ULK3 ULK4 UMPS UNC119B UNC45A UNC93B1 UNG UNK UPF1 UQCC1 UQCC6 UQCRQ URB1 URB2 URGCP URI1 USE1 USHBP1 USP10 USP11
USP13 USP14 USP15 USP2 USP28 USP3 USP35 USP36 USP37 USP39 USP4 USP43 USP46 USP48 USP54 USPL1 UTP11 UTP14A UTP25 UVRAG UVSSA UXS1 VAMP1 VAMP3 VAMP4
VAPB VASH2 VASP VAV2 VBP1 VCF2 VDAC1 VDAC2 VDAC3 VEGFA VEPH1 VEZF1 VEZT VGLL4 VHL VILL VIM VIPR1 VKORC1 VMA12 VMA21 VPS11 VPS13A VPS16 VPS25
VPS26B VPS26C VPS29 VPS35 VPS36 VPS37C VPS45 VPS4B VPS51 VPS72 VPS9D1 VRK3 VSIG10 VSIG10L VSNL1 VTA1 VTI1B VWA7 VWA8 VWDE WAC WAPL WASF1 WASHC2C WASHC4
WBP4 WDCP WDPCP WDR1 WDR13 WDR18 WDR26 WDR27 WDR31 WDR35 WDR36 WDR37 WDR38 WDR4 WDR41 WDR43 WDR45 WDR46 WDR47 WDR48 WDR5 WDR53 WDR54 WDR6 WDR74
WDR76 WDR81 WDR89 WDR90 WDR91 WDSUB1 WEE1 WFIKKN1 WHR1 WIPF1 WIZ WNK1 WNK2 WNK3 WNK4 WNT10A WNT11 WNT2B WNT3 WRAP73 WSB2 WT1 WTAP WWC2 WWP2
XAF1 XBP1 XDH XIAP XKR9 XPNPEP1 XPO4 XPO5 XPO6 XRCC2 XRN2 XRRA1 XXYLT1 XYLB XYLT2 YAE1 YAF2 YARS1 YARS2 YBEY YDJC YEATS4 YES1 YIF1A YIF1B
YIPF4 YIPF6 YJU2B YPEL1 YPEL3 YPEL5 YTHDC2 YTHDF1 YTHDF2 YTHDF3 YWHAQ YWHAZ ZAR1L ZBED3 ZBED5 ZBED6 ZBTB10 ZBTB14 ZBTB18 ZBTB3 ZBTB35 ZBTB38 ZBTB42 ZBTB44 ZBTB48
ZBTB5 ZBTB8A ZBTB9 ZC2HC1A ZC2HC1C ZC3H11A ZC3H12A ZC3H12D ZC3H15 ZC3H18 ZC3H6 ZC3HAV1 ZC3HAV1L ZCCHC18 ZCCHC7 ZCWPW1 ZCWPW2 ZDHHC12 ZDHHC17 ZDHHC18 ZDHHC2 ZDHHC21 ZDHHC23 ZDHHC5 ZDHHC7
ZDHHC8 ZFAND1 ZFAND2B ZFAND4 ZFAND5 ZFAND6 ZFAT ZFP14 ZFP28 ZFP30 ZFP36 ZFP36L1 ZFP36L2 ZFP69 ZFP69B ZFP82 ZFP90 ZFP91 ZFP91-CNTF ZFPM1 ZFPM2 ZFR ZFYVE19 ZFYVE26 ZFYVE27
ZFYVE28 ZFYVE9 ZGPAT ZHX1 ZHX1-C8orf76 ZHX2 ZIK1 ZKSCAN2 ZMAT1 ZMIZ1 ZMIZ2 ZMYM3 ZMYM4 ZMYM5 ZMYM6 ZMYND11 ZMYND12 ZMYND15 ZMYND8 ZNF101 ZNF12 ZNF121 ZNF14 ZNF140 ZNF143
ZNF148 ZNF160 ZNF165 ZNF169 ZNF17 ZNF174 ZNF181 ZNF184 ZNF19 ZNF2 ZNF20 ZNF200 ZNF213 ZNF214 ZNF215 ZNF217 ZNF219 ZNF226 ZNF229 ZNF23 ZNF232 ZNF248 ZNF250 ZNF253 ZNF260
ZNF263 ZNF266 ZNF273 ZNF274 ZNF280B ZNF280C ZNF280D ZNF281 ZNF282 ZNF283 ZNF287 ZNF292 ZNF3 ZNF30 ZNF304 ZNF311 ZNF32 ZNF320 ZNF324B ZNF326 ZNF331 ZNF335 ZNF33A ZNF343 ZNF354A
ZNF354B ZNF365 ZNF367 ZNF384 ZNF391 ZNF395 ZNF397 ZNF404 ZNF410 ZNF418 ZNF420 ZNF425 ZNF426 ZNF428 ZNF43 ZNF438 ZNF441 ZNF446 ZNF45 ZNF460 ZNF467 ZNF473 ZNF480 ZNF487 ZNF488
ZNF496 ZNF497 ZNF507 ZNF510 ZNF513 ZNF514 ZNF517 ZNF518A ZNF524 ZNF526 ZNF527 ZNF529 ZNF543 ZNF544 ZNF546 ZNF549 ZNF551 ZNF555 ZNF557 ZNF558 ZNF563 ZNF564 ZNF566 ZNF567 ZNF569
ZNF57 ZNF570 ZNF574 ZNF575 ZNF579 ZNF580 ZNF581 ZNF582 ZNF584 ZNF586 ZNF589 ZNF593 ZNF598 ZNF606 ZNF611 ZNF613 ZNF619 ZNF621 ZNF628 ZNF630 ZNF638 ZNF641 ZNF644 ZNF652 ZNF653
ZNF655 ZNF669 ZNF671 ZNF672 ZNF684 ZNF687 ZNF692 ZNF696 ZNF7 ZNF70 ZNF700 ZNF707 ZNF708 ZNF709 ZNF710 ZNF74 ZNF740 ZNF747 ZNF75A ZNF76 ZNF768 ZNF77 ZNF771 ZNF772 ZNF773
ZNF775 ZNF778 ZNF780A ZNF782 ZNF783 ZNF785 ZNF786 ZNF787 ZNF79 ZNF799 ZNF800 ZNF804A ZNF805 ZNF814 ZNF821 ZNF836 ZNF846 ZNF852 ZNF879 ZNF891 ZNFX1 ZNHIT1 ZNRF2 ZNRF3 ZP1
ZPLD1 ZRSR2 ZSCAN10 ZSCAN12 ZSCAN2 ZSCAN21 ZSCAN29 ZSCAN32 ZSCAN5A ZSWIM4 ZSWIM7 ZWILCH ZXDC ZYX
